# midbrain-hindbrain boundary development

Organism: Danio rerio
Source: Gene Ontology annotations
Aspect: biological process
Evidence codes: IEA electronic annotation; IGI genetic interaction; IMP mutant phenotype; ISS sequence or structural similarity; NAS non-traceable author statement

The process whose specific outcome is the progression of the midbrain-hindbrain boundary over time, from its formation to the mature structure. The midbrain-hindbrain domain of the embryonic brain is comprised of the mesencephalic vesicle and the first rhombencephalic vesicle at early somitogenesis stages.

Genes annotated directly (25):
- apc (APC regulator of WNT signaling pathway): acts upstream of or within, IMP PMID:19397905
- cdh2 (cadherin 2, type 1, N-cadherin (neuronal)): acts upstream of or within, IMP PMID:32439756
- cnpy1 (canopy FGF signaling regulator 1): acts upstream of or within, IMP PMID:16488878
- cyp26a1 (cytochrome P450 family 26 subfamily A member 1): acts upstream of or within, IGI with ZFIN:ZDB-MRPHLNO-131002-1, ZFIN:ZDB-MRPHLNO-131002-2, ZFIN:ZDB-MRPHLNO-131018-1 PMID:23990796
- en2a (engrailed homeobox 2a): acts upstream of or within, IGI with ZFIN:ZDB-MRPHLNO-060930-2, ZFIN:ZDB-MRPHLNO-060930-3 PMID:11477690 | involved in, IEA
- en2b (engrailed homeobox 2b): acts upstream of or within, IGI with ZFIN:ZDB-MRPHLNO-060930-2, ZFIN:ZDB-MRPHLNO-060930-3 PMID:11477690 | involved in, IEA
- fgf8a (fibroblast growth factor 8a): acts upstream of or within, IMP PMID:12591239; IMP PMID:14660549; IMP PMID:28493069; IMP PMID:9007239; 1 more
- fgf8b (fibroblast growth factor 8b): involved in, NAS PMID:11091072
- foxl2b (forkhead box L2b): acts upstream of or within, IGI with foxl2a PMID:36341978
- grhl3 (grainyhead like transcription factor 3): acts upstream of or within, IGI with ZFIN:ZDB-MRPHLNO-120207-2, ZFIN:ZDB-MRPHLNO-141230-25 PMID:29242584; IMP PMID:29242584
- her11 (hairy-related 11): acts upstream of or within, IMP PMID:15590746; IMP PMID:18725518
- lmx1bb (LIM homeobox transcription factor 1, beta b): acts upstream of or within, IGI with ZFIN:ZDB-MRPHLNO-050824-3, ZFIN:ZDB-MRPHLNO-050824-4 PMID:15944182
- nin (ninein (GSK3B interacting protein)): acts upstream of or within, IMP PMID:22933543
- nr6a1a (nuclear receptor subfamily 6, group A, member 1a): involved in, ISS
- nr6a1b (nuclear receptor subfamily 6, group A, member 1b): involved in, ISS
- otx2a (orthodenticle homeobox 2a): acts upstream of or within, IGI with ZFIN:ZDB-MRPHLNO-060620-3, ZFIN:ZDB-MRPHLNO-060620-5 PMID:16611693
- otx2b (orthodenticle homeobox 2b): acts upstream of or within, IGI with ZFIN:ZDB-MRPHLNO-060620-3, ZFIN:ZDB-MRPHLNO-060620-5 PMID:16611693
- pou5f3 (POU domain, class 5, transcription factor 3): acts upstream of or within, IMP PMID:9007238
- prmt8b (protein arginine methyltransferase 8b): acts upstream of or within, IMP PMID:26665171
- rarab (retinoic acid receptor, alpha b): acts upstream of or within, IGI with ZFIN:ZDB-MRPHLNO-131002-1, ZFIN:ZDB-MRPHLNO-131002-2, ZFIN:ZDB-MRPHLNO-131018-1 PMID:23990796
- rnf152 (ring finger protein 152): acts upstream of or within, IMP PMID:29276941
- shha (sonic hedgehog signaling molecule a): acts upstream of or within, IMP PMID:28493069
- wls (Wnt ligand secretion mediator): acts upstream of or within, IMP PMID:20652957
- wnt1 (wingless-type MMTV integration site family, member 1): acts upstream of or within, IGI with ZFIN:ZDB-MRPHLNO-060705-3, ZFIN:ZDB-MRPHLNO-060705-4 PMID:12591239
- wnt10b (wingless-type MMTV integration site family, member 10b): acts upstream of or within, IGI with ZFIN:ZDB-MRPHLNO-060705-3, ZFIN:ZDB-MRPHLNO-060705-4 PMID:12591239

Further genes annotated to more specific terms (6):
- cdc42se1 (CDC42 small effector 1)
- myh10 (myosin, heavy chain 10, non-muscle)
- myh9b (myosin, heavy chain 9b, non-muscle)
- sfpq (splicing factor proline/glutamine-rich)
- slc7a6os (solute carrier family 7 member 6 opposite strand)
- wnt5b (wingless-type MMTV integration site family, member 5b)

Identifier: GO:0030917
Synonyms: isthmic organizer development; isthmomesencephalic boundary development; isthmus development; MHB development; midbrain-hindbrain orgainizer development
Parent terms: is a animal gross anatomical part developmental process; part of brain development; part of rostrocaudal neural tube patterning
Child terms with annotated genes: midbrain-hindbrain boundary initiation (1); midbrain-hindbrain boundary morphogenesis (7)
